# ZNF99 (zinc finger protein 99)

Organism: Homo sapiens
Source: ChEA3 tissue library, upper GI
Content: genes co-expressed with the factor in samples of this tissue

Co-expressed genes (300):
CYP27C1, DCAF4, TMEM213, RNFT2, TRIM66, RP11-261C10.7, LCTL, HSPA1A, ZNF333, MVB12A, GPRASP3, IL17B, RP11-161H23.8, FBXW12, RADIL, PHF21A, NRIP3, CMB9-22P13.1, EFNB3, HCAR1, ECD, RP11-757C15.4, RP11-390M11.1, PATE4, KCNA7,
ABCG5, WDR31, ANKRD20A19P, CYB5R5, CACNG8, SS18L1, RP11-345J13.1, SLC13A4, THSD7A, KRT8P51, SLC35E3, CTD-2015H6.2, ZNF781, POC1B, LDHAL6A, GDPD1, RP11-570G20.1, ENPP7P10, NOL8, SPACA1, RP11-747I9.1, ZNF559-ZNF177, CENATAC, CLN3, NCMAP,
PGBD5, PSTK, RP11-275I14.2, RP1-76C18.1, RP11-139K1.2, COX6B2, BTF3P7, MAP3K15, ATP6V0D2, ACOX3, NHS, RENBP, FRMPD1, FTH1P3, C5AR2, SRRD, FAM209A, ORC6, CCL28, AC013399.3, FRMD8P1, FMC1, AL354828.1, NFYAP1, POU5F1B,
ACAP2, YTHDF2P1, FOS, METTL6, TESK2, SLC30A4, RPUSD2, CALN1, WHAMMP2, FAN1, MS4A2, RILPL1, RP11-428G5.7, ZNF2, MIOX, RPL23AP59, RPS18P13, ITPRIPL1, IER5, XPNPEP3, ZNF500, YPEL5P2, ZNF100, GOLGA8Q, VTI1A,
PHB1P19, UBE2N, MSX2, TCEAL5, AC073333.1, ARHGAP15, TMED11P, GAS1, ATF2, CA5B, ZNF449, ATAD2B, USP9YP30, SNX29P2, CFHR1, KIR3DX1, CFAP20, RNF24, RP11-512F24.1, RP11-619A10.1, SPATA7, GATAD2B, WBP2NL, TRIM72, MTCO1P15,
RPL24P8, ZNF8, HAP1, APBA3, RPL23AP85, CTD-2521M24.4, TPT1P5, FLT3LG, RIPOR2, CNDP1, ITK, PGGT1B, TMEM266, ANGPT4, MILR1, DOCK8-AS1, GSG1, ZNF280D, AGMO, AP002962.1, CIITA, ZNF83, MED6, FAM133CP, PIK3AP1,
UGT1A1, ZBTB8B, ADGRE4P, SLC34A2, IL17RD, PNPLA1, CSPG4P12, ZNF490, DNAJC25-GNG10, CEACAM22P, CEP57L1, RP11-3K24.1, P4HA3, RUFY2, SIGLEC9, SLC27A5, F2RL3, FAM114A2, RPS6KL1, RP11-301G23.1, AC013429.5, TRIM33, CCDC142, RP11-613F7.1, ZNF440,
EML6, ACSM2B, ABCC10, TTC7B, GTF2H2, RBFOX3, OLAH, HSPA1B, FGF5, TRIM73, ACTR3BP2, NKRF, RP11-51O6.1, ARL5C, FSIP2, KBTBD12, FTO, SGK3, FNDC5, FBXO17, CATSPERG, KLF4, PTMAP8, SLC35D4, HLA-DQA1,
ALDH6A1, RPL18AP16, RP11-366L18.1, TLR10, PPP1R8, MCF2L2, RP11-111M22.2, RP11-57C13.5, CTB-159G17.4, SPINK9, AC017081.1, AC017081.3, PGM5P2, GALT, C12orf76, BOLL, CCDC25, UBE2QL1, SLC24A4, HNRNPA3P9, CTD-2206N4.4, C10orf71, ZNF788P, CASP14, CNGA3,
ZNF587, E2F3P2, PRKY, IGHVII-30-43, ARHGAP42, PARP15, AMN1, SLC25A16, OTOGL, NINJ1, TMC7, ZNF345, PDE4C, ARRDC3, DUSP19, NGRN, MIA2, STPG1, RPL12P2, COL24A1, ZNF713, AC083899.1, KATNAL2, TPH2, SLC1A6,
SVOP, CCL22, DMGDH, HYPK, ZNF382, RPL29P25, SHOX2, SH2D6, CLMN, DNAH2, TSPYL4, GP1BB, TAF1C, RP11-159H22.1, SCARF1, SRGAP3, RP11-112N19.2, HOXC4, AC105402.3, HSPE1, RPL21P8, PGBD4, ADAMTS2, RP11-307A17.2, RABIF,
VWA5B1, HERC4, ABHD18, ZKSCAN3, FGF1, COLGALT2, CHST12, METTL15, NUP42, TMEM126A, AC110926.4, TCAF2, PDE3B, FYB2, ART3, ZNF554, SLC60A2, RPL23AP48, POTEC, PLEKHA5, ESCO2, AP000866.1, FBXO5, WDR36, SKAP2
